Organism: Homo sapiens
Source: miEAA, miRTarBase mature

microRNAs (1):
hsa-miR-26b-5p

microRNA set: TMEM208
